Organism: Xenopus tropicalis
Source: Alliance of Genome Resources disease annotations
Evidence codes: IEA electronic annotation

Associated genes (1):
- sox4 (SRY-box 4): implicated via orthology, IEA based on SOX4 (Hsa)

Disease: Coffin-Siris syndrome 10
A Coffin-Siris syndrome characterized by mild to severe intellectual disability, global developmental delay, mild but distinct facial dysmorphism, fifth finger clinodactyly, and small stature that has material basis in heterozygous mutation in the SOX4 gene on chromosome 6p22.3.
Identifier: DOID:0112371
Synonyms: CSS10; IDDSDF; INTELLECTUAL DEVELOPMENTAL DISORDER WITH SPEECH DELAY AND DYSMORPHIC FACIES; SOX4-RELATED CONDITION
Parent terms: is a Coffin-Siris syndrome
